# regulation of transposition (GO:0010528)

Organism: Drosophila melanogaster
Source: FlyEnrichr library GO Biological Process 2018
Set type: genes annotated to a Gene Ontology biological process

Genes (12):
- AGO3 (Argonaute 3)
- aub (aubergine)
- hay (haywire)
- Hmr (Hybrid male rescue)
- Hsp83 (Heat shock protein 83)
- Lhr (Lethal hybrid rescue)
- mael (maelstrom)
- piwi (P-element induced wimpy testis)
- spn-E (spindle E)
- tapas (tapas)
- tej (tejas)
- Tudor-SN (Tudor staphylococcal nuclease)
